Organism: Homo sapiens
Source: Enrichr library Rummagene signatures
Set type: gene sets mined from supplementary tables of open-access papers
Resource: https://rummagene.com/

Labelled up (193):
ABCC3, ACTN1, ACTN4, ADAM12, ADM, AEBP1, AHNAK2, ANG, ANXA1, ANXA2, ANXA2P2, ANXA5, ARAP3, ARHGAP29, ARSJ, ASL, BAX, BCL3, BHLHE40, CA12, CALU, CAPG, CARMIL1, CAST, CAVIN1,
CD151, CD63, CDH6, CDKN1A, CHI3L1, CHMP2A, CHSY1, CLEC5A, CLIC1, COL5A2, COL6A1, COLGALT1, CPQ, CTSA, DCTD, DDB2, DLC1, DNAJB1, DPP4, DPY19L1, DPYD, DUSP4, DUSP6, DYNLT3, EFEMP2,
EFNB2, EHD2, ELOVL2, EMILIN1, EMP1, EMP3, EPHB4, EVA1B, FBXO17, FLNA, FNDC3B, FSTL1, FZD1, FZD5, FZD7, GDF15, GRB10, GSTK1, GUSB, HEXB, HRH1, HSPB1, IER5, IFITM2, IFITM3,
IGFBP2, IL1RAP, ILK, IQGAP1, ITGA5, ITGA7, KANK2, KCTD14, KDELR3, KHNYN, KLF6, LAMA2, LAMB2, LAMC1, LDHA, LGALS1, LGALS3, LIF, LMNA, LOX, LOXL1, LZTS1, MAP3K6, MCUB, MDK,
MEOX2, MICALL2, MMP14, MRC2, MSN, MYD88, MYO1E, NAMPT, NIBAN1, NNMT, NPEPL1, NRP1, OSBPL10, OSBPL3, PCOLCE, PCSK5, PDGFA, PDIA3, PDIA4, PDPN, PHLDA3, PIGT, PIPOX, PLA2G5, PLAU,
PLAUR, PLEKHA4, PLIN3, PLOD1, PLOD2, PLOD3, PLP2, PLS3, PLXNB2, PMEPA1, POSTN, PPIC, PRDX6, PTPN14, PTX3, PYGL, RAB13, RAB20, RBMS1, RHOC, RNASE4, RPN2, RPS27L, RRBP1, RUBCNL,
S100A10, S100A13, SEC61G, SERPINB6, SERPINH1, SHC1, SLC25A24, SLC27A3, SLC2A10, SLC43A3, SLC67A1, SPRY1, SPRY2, SPRY4, SRPX, SRPX2, STEAP3, SYDE1, TAGLN, TAGLN2, TCIRG1, TGFB1I1, TGFBI, TIMP1, TM9SF1,
TMBIM1, TMED9, TMEM248, TMEM51, TNFAIP6, TNFRSF12A, TNFRSF1A, TRIP10, TRIP4, TRIP6, TSPAN4, TUBA1C, TUBB6, TWSG1, UPP1, VAV3, XKR8, ZYX

Set: PMC6697940-13046 2019 1370 MOESM6 ESM.xlsx-Sheet1-List Of Top 200 Differently Up-Regulated Genes In miR-504 Low-Expression Tumors
Study: PMC6697940
